Root_cortex
Homo sapiens, Enrichr library Jensen TISSUES

Set type: genes or proteins expressed in a tissue or cell type
Resource: http://tissues.jensenlab.org/

Genes (10):
ATN1, DGAT2L6, HAUS3, LDLRAD4, NCKAP1, NIFK, NIN, PLEKHB1, VPS4B, ZNF830
